Gene list: Exstrophy of the bladder
Species: Homo sapiens
Database: Enrichr library Rare Diseases GeneRIF Gene Lists
Set type: genes associated with a disease
Resource: https://www.ncbi.nlm.nih.gov/gene/about-generif

Genes (11):
OTX1, IL13, WNT9B, PARM1, CKAP4, CCN1, ISL1, TP63, FGF10, WNT3, IL18
